Organism: Homo sapiens
Source: Harmonizome dataset GO Molecular Function Annotations 2025
Set type: molecular function
Association: gene-molecular function associations from curated gene annotations
Measurement: association by literature curation

Genes (34):
- B3GAT1 (beta-1,3-glucuronyltransferase 1)
- B3GAT2 (beta-1,3-glucuronyltransferase 2)
- B3GAT3 (beta-1,3-glucuronyltransferase 3)
- B4GAT1 (beta-1,4-glucuronyltransferase 1)
- CHPF (chondroitin polymerizing factor)
- CHPF2 (chondroitin polymerizing factor 2)
- CHSY1 (chondroitin sulfate synthase 1)
- CHSY3 (chondroitin sulfate synthase 3)
- CSGALNACT1 (chondroitin sulfate N-acetylgalactosaminyltransferase 1)
- EXT1 (exostosin glycosyltransferase 1)
- EXT2 (exostosin glycosyltransferase 2)
- EXTL1 (exostosin like glycosyltransferase 1)
- LARGE1 (LARGE xylosyl- and glucuronyltransferase 1)
- LARGE2 (LARGE xylosyl- and glucuronyltransferase 2)
- UGT1A1 (UDP glucuronosyltransferase family 1 member A1)
- UGT1A10 (UDP glucuronosyltransferase family 1 member A10)
- UGT1A3 (UDP glucuronosyltransferase family 1 member A3)
- UGT1A4 (UDP glucuronosyltransferase family 1 member A4)
- UGT1A6 (UDP glucuronosyltransferase family 1 member A6)
- UGT1A7 (UDP glucuronosyltransferase family 1 member A7)
- UGT1A8 (UDP glucuronosyltransferase family 1 member A8)
- UGT1A9 (UDP glucuronosyltransferase family 1 member A9)
- UGT2A1 (UDP glucuronosyltransferase family 2 member A1 complex locus)
- UGT2A2 (UDP glucuronosyltransferase family 2 member A2)
- UGT2A3 (UDP glucuronosyltransferase family 2 member A3)
- UGT2B10 (UDP glucuronosyltransferase family 2 member B10)
- UGT2B11 (UDP glucuronosyltransferase family 2 member B11)
- UGT2B15 (UDP glucuronosyltransferase family 2 member B15)
- UGT2B17 (UDP glucuronosyltransferase family 2 member B17)
- UGT2B28 (UDP glucuronosyltransferase family 2 member B28)
- UGT2B4 (UDP glucuronosyltransferase family 2 member B4)
- UGT2B7 (UDP glucuronosyltransferase family 2 member B7)
- UGT3A1 (UDP glycosyltransferase family 3 member A1)
- UGT3A2 (UDP glycosyltransferase family 3 member A2)

Set: glucuronosyltransferase activity
Catalysis of the reaction: UDP-glucuronate + acceptor = UDP + acceptor beta-D-glucuronoside. (Gene Ontology, GO_0015020)
Link: http://amigo.geneontology.org/amigo/term/GO:0015020
